Disease: X-linked distal spinal muscular atrophy 3
Species: Danio rerio
Database: Alliance of Genome Resources disease annotations
Description: A spinal muscular atrophy characterized by slowly progressive atrophy and weakness of distal muscles of hands and feet with absence of cognitive, pyramidal, or sensory impairment that has material basis in homozygous or hemizygous mutation in ATP7A on Xq21.1.
Identifier: DOID:0111196
Synonyms: ATP7A-related distal motor neuropathy; DSMAX; HMNX; SMAX3; X-linked dHMN3; X-linked distal hereditary motor neuronopathy
Parent terms: is a X-linked recessive disease; is a spinal muscular atrophy
Evidence codes: IEA electronic annotation

Associated genes (1):
- atp7a (ATPase copper transporting alpha): implicated via orthology, IEA based on ATP7A (Hsa), Atp7a (Mmu)
